GeneRIF Biological Term Annotations
Organism: Homo sapiens
Source: Harmonizome
Statements describing functions of genes distilled from biomedical publications

adhesionassociated: ENG, NEDD9
elevatetd: ADIPOQ, INSR, LEP
pseudoefhand: S100A3, S100A4
hfgl2: ETS2, FGL2
kcc1: IGF2, SLC12A2, SLC12A4, SLC12A6, SLC12A7
kca11: CACNA1H, CAV3, KCNMA1
jak2mutated: CALR, JAK2
cellsand: DPYD, MAPK14
opticospinal: AQP4, HLA-DRB1
hbd2ig: CCR6, DEFB4A
fibrinous: MMP1, MMP14, MMP2, VEGFA
reject: IL18, KIR2DL2, MECP2, NFAT5, OGG1, TLR4
ioniing: TNF, TNFSF10
ser312: IRS1, PDE3A
flt3itds: FLT3, NPM1
chia: CHI3L1, CHIA, CHIT1
ser169: CDC25B, IGFBP1
ap2g: DCBLD2, TFAP2A, TFAP2C
c8hydroxylation: CYP1A2, CYP3A4
baja: MTHFR, NAT2, TPMT
tlr3activated: MIR143, TLR3
laminsdependent: CTCF, LMNA
erk1dependent: CHUK, IKBKB, MAPK3, MUC5AC
isletderived: CTNNB1, ESR1, EXTL3, INS, REG1A, REG3A
capillarized: HIF1A, KDR
vipvasoactive: VIP, VIPR2
wm9: CD9, F2R, F2RL1, PRKD1
cleavageactivating: SCAP, SREBF2
channelinteracting: PATJ, KCND2, KCNIP2, SCN5A, TCAP
tripbr2: SERTAD2, XPO1
